Organism: Escherichia coli K-12
Source: Gene Ontology annotations
Aspect: molecular function
Evidence codes: IDA direct assay

Genes annotated directly (2):
- dinG (ATP-dependent DNA helicase DinG): enables, IDA PMID:25059658
- recQ (ATP-dependent DNA helicase RecQ): enables, IDA PMID:11292849

GO term: G-quadruplex unwinding activity
Unwinding G-quadruplex structures in nucleic acids. A G-quadruplex is a specialized structure formed in DNA/RNA when sequences rich in guanine (G) assemble into a unique four-stranded arrangement.
Identifier: GO:0160225
Synonyms: G-quadruplex resolving activity; G4 unwinding activity
Parent terms: is a catalytic activity, acting on a nucleic acid
